positive regulation of myelination
Bos taurus, Gene Ontology annotations

Any process that activates or increases the frequency, rate or extent of the formation of a myelin sheath around nerve axons.

Identifier: GO:0031643
Synonyms: up regulation of myelination; up-regulation of myelination; upregulation of myelination
Parent terms: is a regulation of myelination; is a positive regulation of nervous system process; is a positive regulation of cellular process
Regulates: positively regulates myelination
Aspect: biological process
Evidence codes: IBA biological aspect of ancestor; IEA electronic annotation; ISS sequence or structural similarity

Genes annotated directly (3):
- RNF10 (ring finger protein 10): involved in, IBA
- RNF220 (ring finger protein 220): involved in, ISS
- TPPP (tubulin polymerization promoting protein): involved in, ISS

Genes annotated directly: involved in, IEA (6):
CDK18, EGR2, IGF1, MAG, TENM4, ZNF488
